regulation of cell division
Danio rerio, Gene Ontology annotations

Any process that modulates the frequency, rate or extent of the physical partitioning and separation of a cell into daughter cells.

Identifier: GO:0051302
Parent terms: is a regulation of cellular process
Regulates: regulates cell division
Child terms with annotated genes: regulation of epidermal cell division (3); regulation of cytokinesis (21); positive regulation of cell division (9); negative regulation of cell division (5); regulation of stem cell division (1)
Aspect: biological process
Evidence codes: IBA biological aspect of ancestor; IEA electronic annotation; IMP mutant phenotype

Genes annotated directly (5):
- fsd1 (fibronectin type III and SPRY domain containing 1): involved in, IBA
- kat14 (lysine acetyltransferase 14): involved in, IEA
- rack1 (receptor for activated C kinase 1): acts upstream of or within, IMP PMID:21262816 | involved in, IMP PMID:21262816
- tada2a (transcriptional adaptor 2A): involved in, IEA
- zzz3 (zinc finger, ZZ-type containing 3): involved in, IEA

Further genes annotated to more specific terms (30):
smyd5 rab11fip3 rab25a chmp4bb klhl13 rab11fip4a cspp1a e2f8 fgf1a cp110 e2f7 cdc14ab kdf1a kdf1b cspp1b birc6 tgfb1b ankrd53 aurkb tgfb5 klhl21 piezo1 entr1 cdc14b map9
tgfb3 tp53 rab11fip4b si:rp71-68n21.9 ikbkb
